Organism: Homo sapiens
Source: Harmonizome dataset GeneSigDB Published Gene Signatures
Set type: PubMedID
Association: gene-PubMedID associations by PubMedID of publication reporting gene signature
Measurement: association by data aggregation

Genes (31):
CTSD BOP1 GPR173 PDZK1 WNT11 PPM1K OR7A17 PAK5 SLC9A1 PPP6R2 AP1B1 IFT122 PPP2R2C GRIK4 NCF2 ZBTB9 MBD4 STK32B PLXDC1 SFXN5 NOS1 SHOC1 ADORA1 MYC SBF1
CACNB1 HSF1 MYOG SPOCK1 GRIP1 OSBPL5

Gene set: 17510434-Table2
Study: PMID:17510434
Link: http://genesigdb.org/genesigdb/signaturedetail.jsp?signatureId=17510434-Table2
